Organism: Mus musculus
Source: Mouse Genome Informatics, Mammalian Phenotype annotations of single-gene genotypes

Genes whose perturbation gives this phenotype (7):
- Map3k14 (mitogen-activated protein kinase kinase kinase 14): Map3k14<tm1Rds>/Map3k14<tm1Rds> PMID:11251123; Map3k14<tm1.2Gne>/Map3k14<tm1.2Gne> PMID:26116508
- Tnf (tumor necrosis factor): Ltb/Tnf<tm1.1Dvk>/Ltb/Tnf<tm1.1Dvk> PMID:10586051; Ltb/Tnf/Lta<tm1Dvk>/Ltb/Tnf/Lta<tm1Dvk> PMID:12446781
- Ltb (lymphotoxin B): Ltb<tm1Kpf>/Ltb<tm1Kpf> PMID:9256477; Ltb/Tnf<tm1.1Dvk>/Ltb/Tnf<tm1.1Dvk> PMID:10586051; Ltb/Tnf/Lta<tm1Dvk>/Ltb/Tnf/Lta<tm1Dvk> PMID:12446781
- Lta (lymphotoxin A): Lta<tm1Dch>/Lta<tm1Dch> PMID:8171322; Ltb/Tnf/Lta<tm1Dvk>/Ltb/Tnf/Lta<tm1Dvk> PMID:12446781
- Tox (thymocyte selection-associated high mobility group box): Tox<tm1.1Kay>/Tox<tm1.1Kay> PMID:20818394
- Ctnnb1 (catenin beta 1): Ctnnb1<tm1(Nfkbia)Rsu>/Ctnnb1<+> PMID:11585809
- Il7 (interleukin 7): Il7<hlb368>/Il7<hlb368> PMID:17179092

Phenotype: absent popliteal lymph nodes
absence of the lymph nodes which drain the legs
Identifier: MP:0009634
Parent terms: is a abnormal popliteal lymph node morphology
